Retinoid metabolism and transport
Rattus norvegicus, Reactome, Enrichment Map gene sets

Identifier: R-RNO-975634.1
Note: members projected from human orthologs

Genes (40):
Agrn, Akr1b10, Akr1c1, Akr1c2, Apoa1, Apoa2, Apoa4, Apob, Apoc2, Apoc3, Apoe, Apom, Bco1, Bco2, Clps, Gpc1, Gpc2, Gpc3, Gpc4, Gpc5, Gpc6, Gpihbp1, Lpl, Lrat, Lrp1,
Lrp10, Lrp12, Lrp2, Lrp8, Plb1, Pnlip, Rbp1, Rbp2, Rbp4, Rdh11, Sdc1, Sdc2, Sdc3, Sdc4, Ttr
